Organism: Homo sapiens
Source: Harmonizome dataset PFOCR Pathway Figure Associations 2023
Set type: pathway

Genes (7):
BAD, MDM2, MTOR, PTEN, RHEB, TSC1, TSC2

Gene set: PMC2652403__F1
Signalling through the phosphatidylinositol 3-kinase (PI3K) affects cell growth, apoptosis and cell cycle regulation (Pathway Figure Optical Character Recognition, )
Study: PMC2652403
Link: https://pfocr.wikipathways.org/figures/PMC2652403__F1.html
